GO term: MHC class I receptor activity
Species: Bos taurus
Database: Gene Ontology annotations
Description: Combining with an MHC class I protein complex to initiate a change in cellular activity. Class I here refers to classical class I molecules.
Identifier: GO:0032393
Parent terms: is a transmembrane signaling receptor activity; is a immune receptor activity
Child terms with annotated genes: inhibitory MHC class I receptor activity (3); activating MHC class I receptor activity (1)
Aspect: molecular function
Evidence codes: IEA electronic annotation

Genes annotated directly (1):
- MFSD6 (major facilitator superfamily domain containing 6): enables, IEA

Further genes annotated to more specific terms (4):
A0A3Q1LRK4, A0A3Q1LWA7, CTSH, E1BNM1
